Organism: Mus musculus
Source: TFLink, small- and large-scale evidence (part 3 of 4)

Targets, continued:
Scg5 Zbtb38 Sacm1l D630045J12Rik Vtn Gjb2 Mtx3 Srp19 Rsl24d1 Zfp61 L1cam Mtrr Sox11 Zfp811 Tmem169 Zdhhc4 Tspyl1 Usp21 Cd79b Csgalnact1 Eaf2 Topors Larp4b Gpatch2 Armc8
Trim46 Zfp558 Tbx5 Actg1 Rrp15 Bach1 2010109A12Rik Rdh14 Tbc1d2 Mast4 Tbx1 Swt1 Mroh1 Hdhd3 Eef1a1 Msl3 Hhat Mad1l1 Fchsd2 Cd81 Eif2b5 Samd14 E2f8 Zfp1006 Tmx4
Ttc4 Sgo2 Katnip Nt5dc1 Gm19426 Ceacam1 Prkra 2510039O18Rik Rhbdl2 Arl4c Ccdc51 Gpr162 Dennd4a Rxrb Mme Dnajc7 Tsc22d3 Rdh7 Sack1d Tle1 A330017A19Rik Nudt19 Rps29 Wdr4 Ankrd54
Prelid3a Nr1h2 Armc9 Procr Pan2 Nol9 Ranbp2 Disp3 Gm9903 Pdgfd Ppp3ca Gm10447 Ska2 Smarcc2 Mcrs1 Chic2 Tceanc Fam181b Katnb1 Vstm5 Bbs7 Bcl6 Plin2 Hmmr Crlf2
Fancm Zfyve21 Lypd6b Marchf2 Dnajc3 Kif21b Tufm Hspb9 Mrap Rassf2 Dnah7b Plpp5 Foxi3 Hdgf Metap2 Bak1 Gm8206 Trim26 Mdn1 Mrps14 Lrrc8c Pik3c3 Rfk Slc35b3 Diaph1
Klhl25 Plekha5 Ift122 Igfals Eef2 Plrg1 Dlg4 Ndufb6 Cyb561d2 Ptx3 Mrpl45 Pvr Alkal1 Nmi Efhb Gpx7 Tardbp Ppp1cc Bzw2 Itih2 Tcea2 Uhrf2 Nfkbia Map3k1 Clock
Zswim9 Aste1 Fbxo9 Ddx23 Mtmr3 Sgk2 Rnf10 Rpl23 Exosc4 H1f8 Xylt1 Usp29 Gm9918 H2bc21 Mrpl21 Iffo2 Axdnd1 Skp1 Cys1 Gatad2b Rars1 Cyp39a1 Nfam1 Mrpl55 Ifngr2
Zfp296 Mrps18b Ushbp1 Purb Fcmr Hspa13 Abraxas2 Mcm3ap Lama5 Tspan9 Phb2 Zcchc7 Kifc5b Cse1l Akain1 Dcaf15 Copz1 Lrrc34 Tex2 Slco5a1 Lrrc61 Sez6l2 Ndnf Mlx Itgb1
Mcph1 Jam2 Il10ra Pradc1 Dipk1b Atg16l2 Slc35f2 Gadd45g Smim19 Tbx4 Plat Nqo2 Hoxa4 Trappc2l Rbm39 Fmc1 Pcgf3 Gsk3a Mt3 Hsf1 Fam174b Aplp1 Galnt5 Ankrd13b Skap1
Hs3st6 Cfap36 Oat Rpa3 Kat6a Dusp4 Zbtb20 Gjc1 Gmds Lck Pdia4 Pyroxd1 Uba2 Zfp408 Map1s Tgds Stard9 Morn2 Kri1 Ddc Brd1 Reps1 Trappc1 Xrn1 Insl6
Sppl2b Xrcc4 Zbtb11 Hspa5 Dop1a Gria3 Cpa6 Osgep Slc4a3 Ttc1 Magee1 Septin10 Yae1d1 Cmtm8 Ykt6 Nf2 Zfp830 Mex3a Akr1c19 Parpbp Polr2f Tvp23a Slc25a23 Cldn9 Tafa4
Pphln1 Capsl Pax6 Ipo4 1700018B08Rik Edrf1 Rai1 Far1 Thbs1 Nefl Smim7 Stx3 Cox10 Caskin2 Slc25a11 Atosa Zfp113 Ss18l1 Cpxm1 Avl9 Sdc4 Kif18b Ctsl Dlgap3 Dpysl3
Gm10840 Prnd Fahd2a Atg5 Psmd1 Cacna1b Kazn Unc13d Agtr1a Prorsd1 Cimip3 Crls1 Usp12 Ccdc157 Tex261 Pias1 Osbpl5 Gapdh Gm9922 Lrrc8b Cmklr1 Grk2 Disp2 Zfp260 Foxa3
Dusp7 Cdk2 Eif5 Fgf22 Gm28557 Zfp773 Nmt1 Grb7 Kif18a Ipo7 Srd5a3 Cyp4f16 Selenon Tmsb15b2 Rnpepl1 Itsn1 Bcas3 Cebpa Tmem87a Fbxo7 Zbtb4 Kifc2 Gm20518 Tmem65 Tnfaip8l3
Haus4 Plscr4 Lima1 Psmb7 Nme5 Spryd4 Dnaaf6 Zfp81 Vps25 Rgs20 Cog6 Gucd1 Id1 Rpap1 Spata13 Gorasp2 Meis3 Ccz1 F8a Papss2 Acadsb Nsun3 Mrps15 Ctnna3 Hp1bp3
Abhd16a Sobp Chst2 Parn Supt7l Camk1 Cep112 Zfp938 Hes1 Pcsk6 Stt3b Itga6 Appl1 Cdca3 Zfp512 Arsa Tubb5 Kdf1 Ttyh1 Vwa5a Cd46 Mst1 Cox15 Fbxo2 Dnajc9
Dock6 Aox3 Osr1 Cdkn2a Sf3a3 Haus7 Mc5r Rpgrip1l Sqle Gon7 Smap1 Wdr53 Atxn1l Arhgef7 Zfp994 Cbx4 Rprd2 Zfp334 Tmem217 Arhgap6 Acss2 Cfap44 Slc25a17 Gnb4 Stard8
Trim52 Fgf5 Ash1l Rbpms2 Ensa Fig4 Fam117a Aph1a Stxbp5l Cntrob Clhc1 Pla2g5 Fam227b Epb41l2 Daxx Mgat5 Brinp2 Ppa2 Slc1a3 Ccdc124 Top2a Cntrl Slc17a9 Zbtb33 Akr1b10
Sack1g Dusp12 Atp6v0c Pfkl Elmod1 Taco1 Itga5 Capza2 Rpl39l Pus7 Ugt3a2 Cyp2b10 Rbmx Rps10 Gemin5 Hrc Parp4 Smpdl3a Kctd5 Cks2 Mfap1a Mtmr9 Gsr 9030612E09Rik Nol6
Mgat2 Thap12 Coxfa4l2 Aldh6a1 Pms1 Krt13 Nek3 Fcho1 Chchd5 Wdr59 Zfp422 Kcnmb4 Snx9 Slc68a2 Ndufb11 Swi5 Gm21738 Wnt9a Olfml2a Mogat1 Bbc3 Slc12a4 Pm20d2 Acsl6 Vma21
Gm28539 Igbp1 Rnf103 Aldh1b1 Ubn1 Pik3r5 Wls Paxbp1 Kdm1b Exoc6 Sephs2 Hoxd3 Slc30a6 Atg2a Cep57l1 Acbd7 Tmem141 Amhr2 Usp6nl Gosr2 Ptch1 Polq Pbld1 Armcx6 Ak4
Snx29 Iigp1c Srsf2 Opa1 Gcnt4 Ube2r2 Cage1 Pdia6 Lif Grn Manf Zfp688 Cacna2d1 Narf Fam20c Plpp6 Akirin1 Scaf8 Syt2 Aff2 Prdm2 Rassf1 Nck1 Ccdc121rt2 Zwilch
Nanog Pitpnm3 Rap1b Rcor2 Ext1 Gm17268 Diablo Gm9936 Tfam Fbxl8 Rps15 Strap Acaa1a Tfe3 Tmem135 Cand2 Spink10 Erlin1 Ctsb Eif4a2 Tmed4 Tmem107 Slf1 Mdh1b Bmf
Fam241a Fgb Prpf6 Mex3c Spg7 Grhpr Rad51ap2 Herc1 Gcn1 Cox7c Rab3b Cisd2 Actr10 Hoxb13 Gm9949 Prkg1 Ndufaf4 Ift140 Cers6 Vkorc1 Wfdc3 Mcu Sncb Fermt2 Plcg2
Card10 Irak3 Tpd52 Wdr91 Cd59a Parp8 Ube3b Stk16 Rab39a Trip12 Ptbp3 Lyl1 Cyrib Zswim6 Fahd1 Ccdc25 Bysl Cyfip1 Vps13a Snx24 Yju2 Gpr39 Rce1 Krtap4-25 Gm42791
Zfhx2 Med20 Kmt2a Ccnd1 Rint1 Zfp850 Peli3 Zfp712 Uba52 Ogfod2 Efhc1 Psd3 Pxk Nupr2 Espl1 H2bc7 Hacd3 Trim36 Scarf2 Mapre1 Pdzd9 Doc2a Apob Lrrtm1 Avpi1
Mrpl47 Las1l Bspry Acbd4 Bbx Grina Mrps21 Natd1 Cblc Mtcl2 Fndc1 Sirpa Rtcb Shpk Exosc3 Slit3 Ufm1 Bbs5 Rfx7 Cep120 Atp5mj Mrps9 Mfap4 Slc39a8 Spryd3
Pole3 Rps23 Zfp658 Copb1 Txnrd1 Cdt1 Eif1a Cox19 Zrsr2-ps1 Terf1 Taf1d Slain1 Carf Usp9x Mrpl49 4933406P04Rik Stim2 Zfp599 Ank3 Sall4 Rnpep Hspb2 Rab3d Frg2f1 Gpatch11
Cuedc1 Dnajc16 Snrpe Akr7a5 Mfn1 Sdhaf3 Parva Lpar5 Gmfb Abcb8 Galc Unc5cl Pkp4 Elovl6 Tef Tango6 Phlpp2 Elp6 Tctn3 Hs1bp3 Hoxa10 S1pr2 Bhlhe40 Plod3 Cep131
Snx31 Ndufa13 St3gal2 Dhx40 Trub1 Mtnd1 Snap29 Ttc41 Gpr157 Add1 Tnfaip8l2 Gpr19 Mlh3 Cnp Rassf3 Atp5mg Rpl37 Skil Best1 Trav13-5 Tcp11 Spata22 BB014433 Trim32 Gad1
Adprh Gm21863 Ptges3l Card19 H60b Scml2 Noazfp Srpk1 Cd24a Kif3b Cenpo Llgl2 Ccdc60 Hax1 Azgp1 Prdm6 Rasip1 Zc2hc1a Tmem139 Srm Ddit4l Stk3 Snx2 Acap3 Zdhhc3
Metrnl Fchsd1 Irf1 Cyp2d22 Fubp1 Entpd1 Zbtb12 Timm17a Hmcn2 Chpt1 Zfp738 Tspan31 Tap1 Por Scyl1 Igfbp4 Lamb1 Rab5if Rpusd1 Pcif1 Apol9a Chd1 Dusp13 Cep57 Grhl3
Commd10 Sh3tc1 Ltv1 Upf3a Zfp748 Git2 Snx3 Taf5l Trpc4ap Sgk1 Dusp8 Anapc7 Paqr7 Rps6ka2 Nrxn2 Cog3 Skp2 Mtch2 St6galnac3 Rgn Paip1 Aarsd1 Nr0b2 Tigd5 Hyal3
Fanca Polr2m Dap3 Bsdc1 Myo7a Bcs1l Tmeff1 Nucb2 Melk Zfp119a Gtf2h1 Glipr2 BC049762 Nipsnap3b Ttc23 Gtf2a1l Gpat3 Chd3 Cltb Kdm1a Tbc1d22b Cmtm4 Leng9 Zhx2 Mrpl32
Stx8 Jag2 Dmgdh Fbxl12 Rap1a Klhdc3 Fxr1 Sox9 Ttc9b Gm20449 Kdr Slc2a13 Phlda1 Pigs Sack1h Trib1 Tdrp Nme4 Pnkd Arl13b Dnajb1 Znhit1 Jarid2 Tmed3 Btaf1
Tnfrsf8 Pkn2 Uroc1 Fancg Zfp953 Fhad1 Foxp1 Sgsh Pard3b Amz1 Rrp7a Prkch Paqr6 Hmgcs1 Lysmd2 Eme2 Wdr45 Hmgxb3 G6pc3 Taok3 Slc30a4 Ppp1r10 Ssc4d Vim Prdx4
Ripk3 Upp2 Senp3 Pet100 Stag2 Gli3 Fam107b Gsto1 Odc1 Zbtb7a Tsc1 Donson Dnase2a Mtfp1 Dnph1 Adgrg2 Phrf1 Cep164 Psmb5 Rbm22 Tox Lrrc3 Yars2 Tmtc2 Rai14
Ephb4 Trappc3l Ccdc18 Tmem191 Nudt17 Ercc6 Mreg Ddx51 Nme2 Gjb5 Susd4 Mtnd2 Slc38a4 Atic Gm9776 Abhd12 Zfp1008 Slc6a13 Trim68 Ddx4 Efnb1 Otud7a Lmtk2 Tpbg Nupr1
Dnajb11 Gja1 Sall3 Mtrex Adra1d Adam12 St6galnac2 Sfpq D7Ertd443e Atp6v1b2 Bicdl2 Lcat Gstm1 Il11ra1 Rbpj Fbxw9 Asap2 Hsd17b10 Mettl4 Syngr3 Fbxl17 Gripap1 Cdk15 Casq1 Igsf8
Slc43a1 Zfp697 Cdan1 Galnt12 AU018091 Scgb1c1 Rspry1 Cdk4 Samd15 Polr2h Dpp4 Cndp2 Hmgb1 Eif3c Adam22 Cul4b Brd2 Hdac1 Nrde2 Itgb3bp Trrap Fbxo43 Dcaf4 Gna13 Cx3cl1
Gcsh Mrps34 Creb3l4 Bco1 Bmper Creb3 Syk Prr36 Zbtb16 Ano9 Itpa Cyld Lgals7 Dsn1 Gm43720 Dcxr Tubgcp6 Plcd3 Cryzl1 Ccdc38 Entpd8 Selenbp1 Gys1 Spin2c Prr15l
Abraxas1 Tm4sf5 Aknad1 Pramel12 Kif3c Pknox1 Pcolce Sod2 Emsy Uqcrh Qtgal Deaf1 Bcap31 Slc27a5 Pfn4 Bbs1 Dgkh Cbx6 C2cd2 Bex3 Tgfbrap1 Ap4m1 Krt8 Sh3glb2 Med15
Usp16 Nsmce1 Hck Padi2 Mrto4 Ccdc9 Tor1aip2 Atxn7l3b Aldh1l1 Pde6d Gckr Mageb16 Pdzd7 Cyp20a1 Dtx3l Anxa6 Tap2 Rmdn3 Pank2 Cnnm4 Mrpl11 Dhrs7b Cwc22 Zfp784 Adamtsl1
Ube2d3 Ttc7b Pde4c Prkca Med19 Jcad Rnf169 Col8a1 Wdr46 Ap1m2 Hacd4 D330020A13Rik Il4ra S100pbp Phf1 Lgr6 Zfp820 Prdm5 Chn2 Edn2 Phf5a Sf1 Junb Atxn7l1 Lxn
Dcp1a Lrrn3 Zscan10 Abca8b Adgrg6 Poll Sgpp1 Tcea1 Bcl2l14 Pdk4 Zfp998 Gm10778 Tenm3 Gtf3c3 Clk4 Htra2 Crocc Itgav Carnmt1 Ngef Odf2 Trim12c Prrg4 Smim11 Haus8
Cyp2d9 Rab33b Saal1 Mospd3 Sfrp2 Nprl2 Rap1gds1 Tnfrsf10b Trim6 Atad5 Tsfm Eif3l Mkrn2os Ckmt1 Arih1 Tmem120b Drg1 Phf12 Psme2 Wwtr1 Emx2 Igfbp1 Zfp74 Socs5 Wasl
Trim44 Stk35 Msrb1 Dnmt3b Uhmk1 Tph2 Shisa7 Sars1 Cwc15 Pde7b Ccdc137 Nphp4 Prodh2 Eif3j2 Lypla1 Ccdc91 Cabin1 Ip6k1 Zcchc9 Syt7 Mus81 Pgpep1 Dnajb5 Med11 Insyn1
Tram1 Zdhhc21 AI182371 Gm15446 Rlf Mef2a Abhd14a Nxph4 Thoc2l Nfkb1 Parp9 Fkbp2 Alg9 Npcd Rps27 Creb3l3 Ppwd1 Sox15 Psme4 Grb14 Gm2381 Yrdc Atg9b Tnfsf18 Tmem263
Vmac Mrps22 Kin Vps13b Fkbp3 Gm20422 Slc4a2 Prn 4930503L19Rik Gm42688 Wasf3 Sh3bp4 Paqr8 Ece1 Fads2 Zfp771 Btf3 Esrrg Phf21a Xpnpep3 Abcg1 Agbl3 Gart Ebf4 Iqgap3
Sirt6 Smlr1 Mipep Arl5b Cxcl16 Tcerg1 Med25 Ypel4 Ppp2r2d Galnt2 F12 Washc2 Ift57 Trap1 Lrrk1 Gm20547 Il3ra Pros1 Kbtbd8 Gm20441 Paox Cfap210 Mrpl18 Cep20 Zfp707
Plekhf1 Ksr1 Rad23a Zfp148 Lpin3 Aacs Pot1b Zfp2 Fndc11 Pdp1 4930408O17Rik Pip5k1c Smarce1 Dpm1 Cmas Ttf1 Adamts20 Phyhip Ckap5 Smarcal1 Abcc5 Mtres1 Ctnna1 Lins1 Mrpl46
Babam1 Med31 Zfp354b Tm9sf2 Gatm Rnase4 Mymx Mfsd6l Lyrm4 Creld2 Cmss1 Pheta2 Pkmyt1 Aebp1 Pex3 Mboat7 Snapc2 Slc20a2 Cul7 Usp30 Arhgap12 Gfod2 Asph Celf2 Cpne3
4933427D06Rik Ccn3 Ddx50 Palm Cpsf2 Naa25 Cnot6l Slc40a1 Rps8 Nsd2 Paip2b Cep95 Atp13a2 Hdac11 Bdnf Hnf1b Smim10l1 Setx Usp38 Mob1b Usp40 Mb21d2 Crtc1 Ndufaf6 Sdf4
Trim45 Tnfaip8l1 Galm Hcn4 Lpcat4 Eepd1 Slc1a4 Maoa Fam32a Slc41a1 Sdad1 Plin5 Stom Ufc1 Clic4 Timm29 Surf4 Gm15217 Kcnc4 Spef1l Prrt2 Cish Xpo7 R3hdm1 Hykk
Sec14l5 Ly6g6e Zkscan16 Ubp1 Gpr107 Pck1 Rab7b Rit1 Rps26 Fam229b Dffa Grpel1 Pheta1 Dact3 Slx4 Mvk Cdk12 Ppp4c Hepacam2 Rpgr Ccnk Ccnj Kcna3 Zbtb10 Spred2
Cipc Spsb2 Trappc9 Cyp3a11 Cnot10 Nfkbie Uqcr10 Zfp521 Fhip1b Nol10 Hk1 Specc1 Jun Slitrk5 Tmem164 Maea Pou4f1 Tsr1 6430548M08Rik Exph5 Psme1 Fosl2 Armcx5 Fam168a Hirip3
Plxna2 Pgap3 Antkmt Asap3 Il6 Snw1 Acp2 Tmem11 Ccdc73 Gria2 Wdr70 Il1rl1 Ubxn2a Lifr Zfp365 Mysm1 Ubr4 Tbc1d23 Pcmt1 Lrrc41 Tpm2 Frem2 Sumo3 Hic1 Wdr86
Ccdc32 Mef2c Srsf1 Sema3d Ube2l3 Vcf1 Gga2 Bcl9 Ppat Cyp2c70 Scamp5 Efna3 Tnrc6a Asnsd1 Amotl2 Amt Cyp7a1 Rmc1 Zbtb47 Prelid2 Zfp786 Sp2 Rlim Klc2 Rpe
Parg Rab11fip3 Tmem125 Ctdsp1 Zbtb17 Mon2 Vcpkmt Mepce Trim69 Spindoc Zfpl1 Zfp386 AI854703 Mcam Arid3a Etv4 Adgrv1 Abcd2 Psmc3ip Snapc5 Tpst2 Elp4 Serpinb8 Zfand6 Eme1
Zbtb22 Strada Pfdn5 Dgke Dennd2c Pias3 Lsm3 Ino80b Rpl28 Zbtb18 Kat14 Adamts1 Lztfl1 Twist1 Ppox Ssbp4 Txnrd3 Mios Uggt2 Hs3st1 Ficd Cdc14a Vti1a Ndufa9 Thap11
Chd7 Hcls1 Ago4 Med22 Tamalin Septin3 Bckdhb Atg12 Adamts14 1810062G17Rik Aldob Tti1 Zfp407 Rtn4r Slc39a13 Rwdd4a Cbfb Cep250 Ddx43 Ddost Prkrip1 Tbcb Ciz1 Lgals3 Tbc1d25
Serpina1e Myo1c Rgs10 Vcf2 D130043K22Rik Fgd1 Gm10718 Abt1 Epb41l4a Enho Lims1 Nop14 Ggnbp2 Zfp13 Immp1l Mob4 Fibin Fbxw2 Tbrg4 Ppm1k Slc25a29 Farsa Tanc1 Comt Ahsa2
Gchfr Xrcc2 Irak1 Pex1 Sppl2a Cfap54 Rpl26 Pigf Zbtb46 Pakap Atxn3 Smg5 Klf10 Kiaa0895 Pdha1 Capn5 Fbln7 Bhmt Chd9 Pla2g15 Efemp2 Mrps24 Nbdy Gusb Myl6
Thap2 Slc39a1 Kremen1 Pcbd1 Srms Zfp935 Tdrd7 Galnt7 Mmp16 Polr3g Mmp25 Nrip3 Cnr2 Aqp11 Ripk2 Akt1s1 Hdhd5 Anapc5 Suco Tnk1 Med13 Fosl1 Isl1 Oas2 Tent5b
Cttnbp2 Fam184a Cyp46a1 Isoc2a Prrt3 Axl Ostf1 Guk1 Snurf Hgs Fbh1 Xdh P4ha2 Snx10 Caprin1 Id2 Large1 Sf3a2 Hnrnpul1 Aagab Mrpl19 Hspg2 Tedc2 Piezo2 Ist1
Meis1 Numb Zfp799 Gm26620 Acsl4 Eef1e1 Ehbp1l1 St8sia5 Mbtd1 AU015836 Chga Pmepa1 Marcks Pum1 Trappc2b Spint1 Tprn 2810408A11Rik Foxk1 Cul1 Zmiz1 Cpsf7 Rnaseh2c Tlcd3a Vps39
Hspa4l Tmem179b Slc27a4 Sft2d1 Rundc1 Pxdn Rlbp1 Cox14 Mtcp1 Bud13 Serpina3i Cab39 Jrkl Gramd2a Pak2 Irx1 Zfp36 Ctc1 Aatf Mrpl15 Anxa1 Psmb2 Zfp446 Cln3 Efs
Myorg F2 Als2cl Epb41l1 Gm14403 Rhbdd3 Efemp1 Top1mt Ankrd12 Trip13 Gdpd1 Atp5if1 Catsperz Etnppl Asns Cd274 Rab37 Maco1 Agmo Inpp4a Dux Trnp1 Dpy19l3 Mphosph8 Zc3h12c
Ldb1 Fem1b Ptpa Egfl7 Myh7b Ppie Cmtm7 Lrrfip2 Rftn1 Bptf Trim30a Bcl2l13 Cdk5r1 Ap1s2 Acp6 Myo19 Gstt2 Dppa2 Arel1 Slc71a2 Rubcnl Wee1 Hipk3 Rora Dgat1
Dnajc18 Ccdc28b Slc35e3 Rbbp7 Parp10 Tapbpl Ica1 Bri3bp Klhl18 Anxa2 Adgra3 Btbd19 Cdca5 Pcyt1a Prpf4b Glud1 Asb13 Rpl41 Lmbrd2 Sub1 Ppm1b Nuf2 Maip1 Gmpr Acot2
Cdh3 Ppia Psmb4 Cdo1 Ca2 Sh3bp2 Tmco4 Mrpl9 Pals1 Mpdu1 Atp5mk Ctf1 Iws1 Eftud2 Lypla2 Rab1a Tmsb15b1 Ylpm1 Armc1 Cbr4 Ubiad1 Cyp4f15 Arhgef18 Cdc37 Abcc8
Rasa3 Ddx17 St6galnac6 Cdk1 Cela2a Fignl1 Azin1 Nol3 Akr1a1 Sdk2 Cachd1 1700028K03Rik Jph2 Glt1d1 Kdm5a Slc25a35 Pigw Rab5b Jam3 Tmem109 Mtmr2 Mblac1 Dzip1l Eefsec Ddhd1
Prmt2 Tatdn1 Myo15b Utp4 Deptor Cnot3 Phf6 Cyb561d1 Gnb1 Mrpl48 Suox Cyb5a Soat1 Zyg11b Cystm1 A930004D18Rik Itfg1 Mocs1 Sash1 Ccdc69 Kazald1 Nup133 Uqcrc2 Lsr Zfp518a
Lmcd1 Jak3 Cast Coprs Hira Mrpl52 Zfp595 Zfp810 Tmem237 Timm22 Fam234a Gpn3 Ola1 Rpl3 Nectin1 Tshz3 Pabpc1 Gm20521 Gorasp1 Fgf1 Serac1 Fam114a2 Naga Zfp677 Tmem94
Tubgcp2 Poli Clcc1 Tet1 G2e3 Invs Slc22a20 Gng4 Tm2d3 Cmah Tab2 Sumo1 Asb8 Gen1 Cripto Ptpn1 Oxsr1 Gm8113 Spin4 Pate1 Map2k1 Cwc25 Zfp825 Zfp867 Immt
Ca9 Wtap Jdp2 Traf7 B2m Xpo1 Gng5 P4ha1 Ahdc1 Klc4 Uqcc3 Rars2 Zc3h14 Slc25a33 Gtf2f2 Irak1bp1 Gm10720 Ube2z Ube2t Rgs3 Prkaca Wnt16 Slco1b2 Emc6 Acvr1
Ehd3 Rc3h2 Coxfa4 Slc38a3 Cep126 Dlk2 Lats2 B3gnt7 Gpld1 Mcoln1 Tuba1c Atg13 Enox1 Prdx1 Gfus Fstl5 Eif2ak1 Npm3 Pkd2 Ly75 Mgat4e B4galt6 Plekhh3 Rab9 Srsf3
Trmt10b Islr2 Plcb4 Erbb2 Fa2h Ifitm1 Arv1 Ppm1h Adgrl1 Dapk1 Zkscan2 Timm8b Bace1 Arfip1 Dscc1 Crat Golga4 Creb1 Speg Gale Zfp800 Orm2 Mark1 Mccc2 Mindy3
Zgrf1 Sap30 Pstk Lamtor1 Hbs1l Cpsf4 Slbp Eif5a2 Elovl2 Septin7 Stx12 Coro1a Zhx1 Agpat3 Apobec1 Tsga10 Nup188 Smad5 Thoc2 Higd1a Drap1 Eya3 Cldn1 Nphp3 Ifngr1
Spns2 Stat3 Tmem192 Cited4 Pik3c2b Arfgef2 Poc1a Becn1 Rhoa Drg2 Sipa1l1 Csnk2b Mcf2 Spred3 Ppm1d Gm2a Mospd1 Abcc10 Mark2 Tnrc18 Zmym1 Qtrt1 Tsnaxip1 Rbl2 Nol4l
Tmem45a Yipf1 Ryk Cert1 Rtn4ip1 Rorb Ublcp1 Gm28041 Wdr82 Ezh1 Ciart Zwint Fam222b Gab2 Mok Actb Serpina3g Tomt Piwil4 Gxylt1 Tubb6 Plau Chchd7 P2ry2 Lbr
Smyd4 Scrn2 Nherf2 Igf2r Crhr2 Zfp362 Zfp940 Lyzl4 Rpf2 Cdc20 Ppp2r2a Wsb1 Ppp2cb Shisal2a Pdpr Tram2 Mgat3 Glb1 Cald1 Leprotl1 Usp54 H2ac8 Cyfip2 Mocs2 Slc10a3
Slc25a27 Six5 Trim34a Pigyl E2f3 Herc6 Dnajc1 Dnttip1 Zfhx4 Pcyox1 Meis2 Mtmr1 Fam161a Tradd H2ac7 Mrs2 Aire Abca7 Runx3 Fads3 Actr3 Cdc42ep5 Rin3 Msl3l2 Acrbp
Vat1 Tbc1d9 Lynx1 Mat2b Klrg2 Blvra Zfp961 Ptdss2 Celf5 Alad Mpp1 Trp53bp2 Cdk17 Polr1b Parp2 Rhbdd2 Dnajb2 Pah Zfp563 Mrpl54 Gadd45a Cdca7l Cfap97d1 Usp27x Map6
Prkacb Gjb3 Ftl1 Nat9 Fsd1l Krabd3 Fbxo17 Slc25a25 Ak9 Fastkd1 Otud6a Ptp4a1 Gm3468 Cfap119 Supt5 Morf4l1 Ganc Pcna Nr1h4 Timm44 Prdx2 Sox4 Rnf152 Mrps6 Sh2d6
Pde12 Spry4 Ubr1 Septin11 Adap2 Nfu1 Brf1 Inafm1 Wdr89 Cdc50b Eif2b3 Dhrs3 Mta2 Taf4b Washc5 Zfyve1 Mnmip1 Ido2 Def8 Cryz Dmc1 Garem1 Lancl2 Rwdd1 Idh3g
Fzd4 Lrrc58 Tmtc4 Nradd Zfp663 Tspyl2 Robo4 Epc1 Acss1 Klhl9 C1s1 Adh5 Prdm4 Exoc4 Nme7 Tbc1d20 Smpd3 Mia3 Mdfi Bola1 Ube2c Foxs1 Aldoa Slc11a2 Fem1c
Dazap1 Ppip5k1 Arhgap20 Slc30a1 Npc1 Emc4 Ybx2 Cops9 S100a16 Itga1 Mrm1 Mfap2 Ttc8 Larp4 Dop1b Tmem203 Slc66a3 Psma5 B4galnt4 Zmynd12 Serpinb9 Sigmar1 Fip1l1 Prmt5 Slc2a5
Parp6 Fras1 Mtmr14 Chrac1 Naxe Hnf1a Asap1 Abhd17a Sema7a Psen2 Six2 Klf11 Isg20 Kantr Tesmin Nutf2 Hnrnpa0 Arhgef40 Chaf1b Baiap2l2 Myzap Khdc3 Chst8 Prr11 Prkab1
Hoxa11 Mgrn1 Atp7b Polr2l Pspc1 Cd37 Chmp5 Zfp1005 Slk Uqcc5 Adhfe1 Khdrbs2 Acad12 Usp53 Sdr42e1 Elovl4 Mid1 Pianp Gpc2 4933427D14Rik Gprin3 Atl3 Ccn5 Shc1 Ca7
Niban1 Gdf6 Pcsk9 Yjefn3 Vamp2 Lbhd1 H2ac22 Aamdc Dennd6b Fggy Whrn Ddr1 Tdrd3 Zfp959 Gnaz Pick1 Ap1b1 Stam Rbm15 Rab11fip1 Poglut2 Adh1 Aars2 Gm13889 Zc3h7a
Zmym4 Pecr Nbn Rab6a Mgmt Cbr2 Prpf39 Pms2 Chst13 Mapk3 Fbxo6 Dock9 Oas1c Gm5141 Umps Cebpe H2-Q7 Kdm4b Ino80e Zfp932 Plaat3 Xpc Taf1b Pard6g Psma4
Slfn5 Gsta4 Zfp943 Slf2 Acaca Dnajc14 Mbd2 Myh10 Pcdhga9 P2rx5 Nkapd1 Kctd9 Ssr3 Txndc15 Pygb Ahsa1 Tmem63b Nlgn3 Msln Sgpl1 Ccdc92 Sesn1 Tex14 Supt20 Gltpd2
Lemd2 Cic Dolpp1 Panx1 Dpy19l4 Inpp5k Dbndd1 Timd2 Aldh5a1 Akt1 Anks1b Lta4h Usp33 Terb2 Septin1 Slc4a7 Ssr1 Sanbr Atmin Dscam Tspan13 Fermt3 Elmo2 Pxmp4 Ccn4
Tefm Mphosph10 Ttbk1 Fuom Clmp Abhd6 Trmt10c Enpp5 Ing5 Gnpda1 Mrpl50 Slc10a7 Rapgef3 Ssh1 Snx22 Zc3h12b Rnaseh2a Chmp1a C1qbp Sdc1 Mrm2 Nfib Cdk5rap3 Ldc1 Vgll3
Mpo Polr2k Fat1 Gdi2 Kpnb1 Rab42 Hmg20b Eef2k Gpsm2 Cox5a Zbtb7b Pigm Adgrb1 Abcc6 Flcn Fyco1 Ncoa6 Ces1b Aph1b Chmp4c Yju2b Papss1 Trex1 Zfp280b Col11a1
Cibar1 Fryl Lmnb2 Rab23 Hspa1a Ammecr1l Gm10722 Gata3 Amot Fos Psap Brca1 Map6d1 Arhgap8 Mcm4 Ctsk Ikzf4 Tnrc6c Mms19 Msh5 Prss41 Pafah1b1 Sh2d4b Tnfrsf9 Polr1f
Pld6 Armh1 Apaf1 Depp1 Borcs6 Zmat5 Rps6kc1 Zfp746 Orm1 Shprh Nr1i3 Map2k3 Ppp4r3a Dnajb4 Lgmn Il16 Csnk2a1 Snrpb Eid1 Arhgap24 Rab3il1 Mroh8 Ddr2 Tmem131l Pgam5
Cep104 L3hypdh Zcchc3 Trpt1 Masp2 Jph1 Zswim1 Oacyl Lsm10 Adgre5 Klhl28 Ak3 Shq1 Ttll13 Filip1l Crk Cirbp Serpina6 Spg21 Sirt2 Ints13 Tada2a Efna4 Sh2d1b1 Col6a1
Glrx5 Sfxn2 Pdlim4 Mrpl23 Ncbp2 Smcr8 Dnajb9 Elf4 Myg1 Relt Mrpl28 Rtp3 Eid2 Ube2g1 Hk2 Krr1 Dennd11 Tmcc2 Cpeb1 Tmem184c Zfp354c Pacsin2 Rmdn1 Sh2b2 Stxbp1
Mxi1 Tesk1 Arhgap35 Synrg Vwce Ccdc86 Polr2d Snrpb2 Pcdh18 Taf10 Eif2b1 B230307C23Rik Ndfip2 Haus5 Zfp367 Colgalt2 Rdh5 Klhl10 Agxt2 Tmem126b Postn Bclaf1 Gck Creb3l2 Zfp51
Zscan29 D430019H16Rik Bmp2 Ubxn6 Spice1 Casc3 She Zfp472 Slc3a2 Rpl30 Myrf Ifi44 Rpusd3 Phox2a Lama4 Pim3 Iba57 Orc6 Sorbs2 Ralgapa1 Pdcd10 Ate1 Fkbp15 Lmod1 Plaur
Fyttd1 Efcab3 Aldh7a1 Zfp972 Mmp28 Ckb Ift81 Slc16a4 Drd1 Zc4h2 Mx1 Cobl Atp2b4 Lpin1 Abcd3 Cabp1 Tcf21 Prx Slc38a6 Map10 R3hcc1l Nfe2l3 Fam89a Psmd11 Dusp14
Trmt44 Zfp592 Ep300 Fnbp1 Ror1 Smurf2 Zbtb6 Elac1 Zfp976 Dbr1 Ptprk Neurl2 Lactb2 Gm20532 Rnf20 Naa40 Cox5b-ps Cyp2s1 Pou5f1 Tusc3 Txndc12 Ldlrap1 Gm27029 Nedd4 Cfh
Ap1s3 Mdh2 Nup54 Slc9a1 Mdfic Tkt Cmc1 Cracr2b Mmp15 Sfmbt1 Sidt2 Leng8 Hnrnpl Dlgap1 Acot13 Ptpn12 Serpina1c Wdr25 Hectd4 Ccdc146 Fbl Hemk2 Tmem39b Scd2 Slc2a3
Rpl6 Dkk3 Mmp19 Serpinh1 Rad51b Nkain1 Eef1akmt1 Nfe2l2 Stx11 Ccdc159 Dnajc2 Prelid3b Bard1 Cebpzos Idh2 Taf6l Foxred1 Ncln Pgrmc1 Ap3d1 Rmnd1 Lrrk2 Ndufa7 Opn3 Naa15
Aqr Slc36a1 Cd320 Aida Zfp568 Usp4 Msi2 Rgl3 Tuft1 Zfp318 Pnpla3 Atad3a Fhl1 Pon2 Txnl1 Flnc Cdc6 Bloc1s2 Prxl2b Eeig2 Snai2 Ndn Hs6st3 Ugt2b34 Rbm33
2410002F23Rik Coasy Ogt Ddx49 Arhgap10 Recql4 Sdcbp Cabyr Sema6a Lmo2 Dennd2b Rasl11b Asb15 Hook1 Vps26c Ndufb9 Acyp1 Slc8b1 Sugct Ino80c Pepf Nck2 Smdt1 Kbtbd12 Fbxo11
St7l Nrf1 Trappc14 Gk5 Jakmip2 Fam120c Fosb Nox4 Zdhhc8 Cldn34c1 Med17 Pmvk Mcm3 Casp9 Hgd Ruvbl2 Polg2 Zfp429 Baz2b Lag3 Tecpr1 Slc39a14 Rps17 Gm5784 Heatr3
Park7 Nubp2 Nsd3 Gcgr Zfp449 Cd40 Crispld2 Dapk2 P3h3 Gstm6 Fbln1 Dgcr8 Sema6c Cep85 Cib2 Txndc11 Smarca5 Abhd10 Atf3 Med4 Zc3h4 E130208F15Rik Rsad2 Dolk Dmac2
Apoc4 Pigu Tsen15 Tmem200b Samd8 Gm9958 Nt5c3 Slc25a15 Gm10644 Nostrin Xrcc6 Bnip1 Dctpp1 Armh3 Qsox1 Exd1 Cend1 Zfp951 Optn Styx Abhd8 S100a11 Exosc1 Slc15a3 Ctns
Rabl2 Fam167a Iqgap2 Trappc3 Marveld2 Serinc5 Csrp1 Rgs4 Vps36 Kcnj11 Scnm1 Syt3 Snx4 Mmp2 Psma1 Qrich1 Orc3 Nup43 B3galt1 Utf1 Tmem220 Ftsj1 Pkdrej Hycc1 Zfp112
Notum Kat8 Rnf123 Heatr6 Kras Otud4 Ppm1j Sema5b Bmpr1b Gfpt1 Ect2 Slc22a23 Arhgef25 Ubxn4 Qser1 Cnih2 Nae1 Mthfd2 Ivns1abp Abcg5 Hnrnpdl Spp1 Dpp3 Ets2 Copz2
Gm10715 Crygn Pawr Nfs1 Rraga Pdlim2 B3galt6 Aldh1a3 Armh4 Tcea3 Spsb3 Fbxo33 Rdm1 Gmppb Dio3 Surf1 Castor1 Ppp1r13l Sufu Huwe1 Bag2 Mob3a Ctsa Mettl26 Cysrt1
Kctd18 Fmr1 Fbxo34 Cry2 Setd1b Atxn7 Gatd1 Rexo5 Dtymk Abhd4 Uxs1 Epm2a Hmgcs2 Ckap2l Acy1 S100a13 Champ1 Limk1 Plekho1 Olig1 Eda2r Appbp2 Rab2a Eapp Tsc22d2
Htr6 Fktn Arhgap27 Igsf21 Ldhc Fbxo46 Pex11g Vill Elavl4 Edem2 Shisa4 Trmu Zbtb3 Uqcc1 Aurka Dpysl2 Cd151 Repin1 Abcb1b Atp4a Haghl Taz Mospd2 Arfgap3 Urah
Atp6v0d1 Asf1a Csnk2a2 Nova1 Ilkap Nop56 Cyp2c29 Taf1c Ncam1 Cdkn2aip Slc35d1 Gak Eya4 Cenpw Slc60a2a Snf8 Gpat4 Dnaaf4 Col1a2 Erg28 Ildr1 Zfand4 Pcdh11x Zfp710 Cln5
Zfp764 Nrxn1 Dync2i1 Gprasp1 Zfp84 Ergic3 Atp8b2 Sik2 Atp6v1f Map4k1 Tpgs2 Myl12a Eva1c Atp11b Brf2 Rreb1 Nudt13 Zfp458 H2ac10 Zfp882 Vcl Samd10 Nr0b1 Glce S100a10
Isl2 Rpl4 Lias Cd9 Fbln2 Mrpl39 Cfi Nkd2 Gins2 Mrpl42 Gm29427 Zfp975 Crtac1 Tgoln1 Ddx31 Lrrc8d Rybp Myd88 Nt5c Sntb1 Frs2 Evi5 Fbxo27 Ptger3 Ermp1
Gm9925 Mbd4 Fam8a1 Kdg4 Slc30a10 Erich2 Fam149a Ano10 Ly6k Morn1 Onecut1 Pcbd2 Plk4 Id4 Inppl1 Sdhb Apoc1 Snx16 Dcaf17 Cbr1 Gata3un Tyro3 Alyref2 Micos13 Tasor2
Slc25a40 Rilpl1 Hjurp 4930550C14Rik Arl6ip6 Suds3 Krt18 Get3 Septin5 Fas Arid3b Tmem18 Jrk Cpne2 Cd44 Zfp202 Ddi2 Kif20b 1700001O22Rik Rpl22 Mcmbp Dpf1 Gls2 Zfp91 Prr19
Plcd1 Tnfrsf22 Lyset Zfand2a Cyp1b1 Prr16 Grid1 Spc24 Clcn3 Plekhm2 Ldah Inpp5d Iah1 Cdc25b Atp5mc1 Fam180a Ift20 Aurkc Ap1g1 Hspe1 Camkk1 Ric1 Atp6v1h Klf7 Zfp420
Kif5b Ndufaf5 Lims2 Fuca1 Gm20695 Gse1 Dennd5b Ly6g2 Polr3b Zfp11 Ppp1r13b Tubd1 Faf1 Wdr47 Sema5a Ramac Edem3 Cstb Cadm2 Satb1 Zdhhc17 Pold4 Tm9sf1 Brwd1 Vps53
Pdxk Bloc1s3 Cd55 Bub3 Mblac2 Washc1 Josd2 Hyls1 Siae Paf1 Gm20661 Gba1 Rnf166 P2ry1 Erc2 Agps Rab3ip Rsph3b Cnn1 Dnaaf5 Abcf2 Lrrc47 Prss16 Tipin BC025920
Fbxl4 Prex1 Gm20479 Pcnt Rpl36 Hivep3 Gtf2f1 Gabpa B3gat3 Wnk1 2310061I04Rik Dpp9 Ckap4 Utp15 Sec14l1 Ido1 Basp1 Hmox1 Polr1c Rims2 Phf8 Zfp60 Mast3 Slfn8 Dock4
Plpp1 Gtpbp3 Zbtb14 Vamp4 Marchf6 Slc26a1 Tcl1 Pgm1 Mctp2 Ermard Slc30a3 Mak Dlx4 Dusp28 Ntng2 Praf2 Foxc2 Dguok Wdr74 Plek Psmg2 Kif24 Resf1 Kif21a Angpt2
Rsph1 H2-Ab1 Mro Inha Polr2j Dohh Msto1 Rnf17 Layn 4933424G06Rik Igdcc3 Baz1a Reep6 Ankrd10 Rsrc2 Mt2 Rdh10 Xrcc1 Ppp1r3d Pex7 Tmem209 Mael Farp1 Mocos Ggh
Ilk Zfp729b Mtln Ccdc149 Dnal4 Prpsap2 Nudc Atg7 Dlgap4 Bmal2 Adh4 Pnpla2 Rbm45 Glul Cradd Fam168b Wnt10a Irx2 Sf3b2 Dus3l Ankrd17 Adnp Nrg2 Rnf157 Comtd1
Rbm47 Abcc2 Aox1 Bet1 Tacc2 Sdc2 Shmt1 Ttc24 1700010I14Rik Bloc1s5 Snapin Spred1 Eloa Igfbp6 Syde2 Ube2l6 Tnfrsf12a Calm2 Pou2f2 Tbx20 Igfbp7 Pak4 Tyw2 Rbp4 Tmem167b
Bmp4 Htatip2 Tmbim6 Zfp85 Maob Ddx27 Pttg1 Taf8 Adipor2 Pou6f1 Pax9 Slc25a12 Btbd10 Slc45a4 Slc35e1 Megf8 Rmnd5b Clu Nbeal1 Nsmce4a Lrrtm3 Tst Myadm Adpgk Exosc7
Nup107 Foxc1 Hoxd4 Ppp1r16b Col5a3 Dusp2 Cspg4 Sync Zyg11a Zfp335 Tmem204 Stxbp4 Nol4 Sugp1 Csgalnact2 Sh3rf1 Apex2 Foxo4 Col9a2 Trim35 Impa2 Pin1 Trim41 Gcfc2 Top6bl
Maff C1galt1 Nrgn Abracl Anks3 Dlx2 Dhrs11 Grb10 Nudcd2 Pabir2 Mga Slx9 Prpf38b Ubr3 Fam151b Klhl17 Arhgap28 Ifitm10 Pcdh8 Cd82 Pelo Gng12 Nfasc Ramp3 Chtop

Transcription factor: Nelfa (negative elongation factor complex member A, Whsc2)
